# GOLPH3

Organism: Homo sapiens
Source: miEAA, miRTarBase mature

microRNAs (10):
- hsa-miR-450b-5p
- hsa-miR-507
- hsa-miR-3529-3p
- hsa-miR-106a-3p
- hsa-miR-3680-3p
- hsa-miR-134-5p
- hsa-miR-1-3p
- hsa-miR-155-5p
- hsa-miR-320b
- hsa-miR-557
